Gene set: GOBP_DEVELOPMENTAL_MATURATION
Species: Homo sapiens
Database: MSigDB 2026.2.Hs, GO biological process
Description: developmental maturation
Exact source: GO:0021700

Members (247):
ABHD2, ACTL6B, ACTN3, ACVRL1, ADAM7, ADAMTS12, ADAMTS7, ADGRB3, AGO2, AGRN, ANAPC2, ANG, ANKRD27, ANKS1A, AP1G1, AP1M1, AP3D1, APP, ARHGEF15, ATP6AP1, ATP6AP2, ATP6V0A1, ATP6V0A4, ATP6V0C, ATP6V0D1,
ATP6V1A, ATP6V1B1, ATP6V1B2, ATP6V1C1, ATP6V1D, ATP6V1F, ATP6V1G1, ATP6V1G2, ATP6V1G3, ATP6V1H, AXL, B4GALT5, B4GALT6, BAIAP3, BAP1, BCAN, BCL11A, BLOC1S3, BLOC1S5, BLOC1S6, BMP2, BNC1, BSPH1, C1QA, C1QL2,
C3, CABYR, CAMK2B, CATSPER1, CATSPER2, CATSPER3, CATSPER4, CATSPERB, CATSPERD, CATSPERE, CATSPERG, CATSPERH, CATSPERQ, CATSPERT, CATSPERZ, CCDC154, CCL19, CCL21, CCNB1, CCR6, CD63, CDC20, CDH3, CEND1, CFTR,
CLCN3, CLEC7A, CLN5, CNGB1, CNTN2, CNTNAP1, CNTNAP2, CTNNB1, CX3CL1, CX3CR1, DAB1, DAB2IP, DAG1, DDIT3, DEFB1, DISC1, DLG2, DLG4, DLGAP4, DMXL2, EBP, EDN1, EDNRA, EDNRB, EFCAB9,
ELSPBP1, EPHA8, EREG, FARP2, FERMT1, FGF22, FGF7, FGFR3, G6PD, GAL, GH1, GREM1, HEATR3, HES5, HID1, IGF1, IGSF21, IGSF9, IL21, IQCF1, KCNB1, KCNIP2, KDM1A, KIF14, LEP,
LGI4, LHX6, LNX1, LRRC7, LRRK2, LSM14B, LTF, LYL1, MAP1B, MAP3K13, MBTPS2, MOS, MTCH1, MYOC, NDRG4, NEFL, NEMP1, NEURL1, NEUROD2, NKX6-1, NPPC, NPR2, NRCAM, NRN1, NRXN1,
NSUN2, OCA2, OOSP2, P2RX5, PABPC1L, PABPC4L, PAEP, PALM, PAX2, PCSK4, PDE3A, PFN1, PHOSPHO1, PICALM, PICK1, PLD6, PLEK2, PLXNB1, PPARG, PRKACA, PTEN, PTH, PTPRN, RAB24, RAB32,
RAB38, RECK, RELN, RFLNA, RFLNB, RFX3, RHOA, RND1, ROCK1, ROPN1, ROPN1B, ROPN1L, RXFP2, RXRA, RYR1, S1PR1, SCARF1, SCLT1, SEMA4D, SEMA7A, SEMG1, SEMG2, SEZ6, SEZ6L, SEZ6L2,
SHANK1, SIRT2, SIX3, SLC24A4, SLC26A3, SLC26A6, SLFN14, SMIM45, SNX19, SNX27, SPINK5, SPTBN4, SRRM4, STXBP1, SYBU, SYP, TCP11, TCP11X1, TCP11X2, TDRD1, TDRD5, TDRD6, TDRD7, TDRKH, TGFB2,
TMEM79, TMPRSS12, TRIM58, TUBB8, TUT4, TUT7, VEGFA, VPS35, WASHC5, WEE2, WNT5A, XYLT1, YTHDF2, YWHAZ, ZAR1, ZAR1L, ZBTB16, ZBTB7A, ZDHHC15, ZDHHC2, ZDHHC20, ZMYND12
